Organism: Homo sapiens
Source: Enrichr library DisGeNET
Set type: genes associated with a disease
Resource: https://www.disgenet.org

Genes (12):
ACKR1, DFNA49, FIG4, HOXD10, LMX1A, LRSAM1, MORC2, MPZ, PMP22, SERPINC1, SLC25A46, TRPV4

Gene list: Charcot-Marie-Tooth Disease, Type Ib
